Relations of Homo sapiens LORICRIN in curated interaction databases, through Pathway Commons

LORICRIN interacts with AAAS (BioGRID) [PMID 33961781]; AMTN (BioGRID) [PMID 33961781]; AZGP1 (BioGRID) [PMID 24981860]; B3GALNT1 (IntAct/BioGRID) [PMID 26186194, 28514442, 33961781]; CCNC (BioGRID) [PMID 33961781]; CCNF (BioGRID) [PMID 33729478, 36114006]; CD274 (BioGRID) [PMID 32941674]; CFH (BioGRID) [PMID 34943047]; CSTA (BioGRID) [PMID 8999895]; DTL (BioGRID) [PMID 33961781]; ESR2 (BioGRID) [PMID 29509190]; EVPL (HPRD) [PMID 8999895]; FAM177A1 (BioGRID) [PMID 33961781]; GSKIP (BioGRID) [PMID 33961781]; IVL (BioGRID) [PMID 8999895]; KRT1 (BioGRID) [PMID 8999895]; MYC (BioGRID) [PMID 35013218]; MYCN (BioGRID) [PMID 35013218]; NDUFS5 (BioGRID) [PMID 33961781]; NELFE (IntAct/BioGRID) [PMID 24981860]; PI3 (BioGRID) [PMID 8999895]; PI4KA (IntAct/BioGRID) [PMID 28514442]; POLG2 (BioGRID) [PMID 33961781]; SLC26A4-AS1 (BioGRID) [PMID 32939012]; SPRR3 (HPRD) [PMID 11443109].
LORICRIN interacts with THAP4 (BioGRID) [PMID 33961781]; VIM (IntAct/BioGRID/HPRD) [PMID 16169070]; XPO1 (BioGRID) [PMID 26673895]; YAF2 (BioGRID) [PMID 33961781]; ZDHHC19 (BioGRID) [PMID 33961781]; ZDHHC23 (IntAct/BioGRID) [PMID 28514442]; ZNF550 (BioGRID) [PMID 33961781]; ZRANB1 (BioGRID) [PMID 35944360]; ZSCAN12 (IntAct/BioGRID) [PMID 28514442].